pappa
Homo sapiens, Harmonizome dataset GeneRIF Biological Term Annotations

pregnancy-associated plasma protein A, pappalysin 1. This gene encodes a secreted metalloproteinase which cleaves insulin-like growth factor binding proteins (IGFBPs). It is thought to be involved in local proliferative processes such as wound healing and bone remodeling. Low plasma level of this protein has been suggested as a biochemical marker for pregnancies with aneuploid fetuses. [provided by RefSeq, Jul 2008] (NCBI Entrez Gene Database, 5069)

Set type: biological term
Association: gene-biological term associations from literature-supported statements describing functions of genes
Measurement: association by literature curation

Genes (28):
- ABCA1 (ATP binding cassette subfamily A member 1)
- ABCG1 (ATP binding cassette subfamily G member 1)
- ADAM12 (ADAM metallopeptidase domain 12)
- ADIPOQ (adiponectin, C1Q and collagen domain containing)
- AGER (advanced glycosylation end-product specific receptor)
- ALB (albumin)
- CGB3 (chorionic gonadotropin subunit beta 3)
- CRP (C-reactive protein)
- GDF15 (growth differentiation factor 15)
- HMGB1 (high mobility group box 1)
- IGF1 (insulin like growth factor 1)
- IGF2 (insulin like growth factor 2)
- IGFBP3 (insulin like growth factor binding protein 3)
- IGFBP4 (insulin like growth factor binding protein 4)
- INHA (inhibin subunit alpha)
- INS (insulin)
- LGALS13 (galectin 13)
- MIR214 (microRNA 214)
- MIR490 (microRNA 490)
- MMP2 (matrix metallopeptidase 2)
- NR1H3 (nuclear receptor subfamily 1 group H member 3)
- PAPPA (pappalysin 1)
- PPARG (peroxisome proliferator activated receptor gamma)
- PRG2 (proteoglycan 2, pro eosinophil major basic protein)
- PTGS2 (prostaglandin-endoperoxide synthase 2)
- SCARB1 (scavenger receptor class B member 1)
- SELE (selectin E)
- TNFRSF4 (TNF receptor superfamily member 4)
